Organism: Bos taurus
Source: Gene Ontology annotations
Aspect: molecular function
Evidence codes: IEA electronic annotation

Genes annotated directly (2):
- TAS1R3: contributes to, IEA
- TAS1R2: contributes to, IEA

Further genes annotated to more specific terms (18):
T2R10C, TAS2R8, TAS2R10, TAS2R16, LOC782957, TAS2R4, T2R65A, A0A3Q1ML22, TAS2R38, TAS2R39, TAS2R7, TAS2R1, BOTA-T2R10B, TAS2R42, TAS2R46, T2R12, TAS2R60, A0A3Q1LRA2

GO term: taste receptor activity
Combining with soluble compounds to initiate a change in cell activity. These receptors are responsible for the sense of taste.
Identifier: GO:0008527
Synonyms: gustatory receptor
Parent terms: is a transmembrane signaling receptor activity
Child terms with annotated genes: bitter taste receptor activity (18); sweet taste receptor activity (2)
